Transcription factor: AR (androgen receptor)
Species: Homo sapiens
Database: ChEA3 tissue library, liver
Content: genes co-expressed with the factor in samples of this tissue

Co-expressed genes (300):
ABCC9, F9, A1CF, ABCA6, C6, SRD5A1, SLC16A2, CYP8B1, ACSM2A, ACACB, ACSM2B, XDH, EHHADH, SLC35D1, NFIA, CYP4F3, ABAT, GYS2, DBT, DHTKD1, SLC38A4, PBLD, DMGDH, MAT1A, GNE,
KCND3, CYP4V2, ADH6, LPAL2, IGF1, ALDH5A1, MOGAT2, MCCC2, SEPSECS, NUGGC, C8B, MASP1, ADGRA3, ACSL1, ABCA8, ENTPD5, RAPH1, HSD17B4, PCCA, ADRA1A, ARHGEF26, C1RL, FMO3, TAPT1, CPN2,
HAO1, BHMT2, ABCA9, F11, CYP4A11, ALDH8A1, APOL6, GC, PAH, DPYS, KLKB1, ACOX1, MYO1B, SORL1, SLC41A2, LONP2, SMIM14, FMO4, GATM, ACADSB, GHR, SLC22A25, AQP9, SORBS2, PIK3R1,
LPA, PIPOX, MPDZ, MBL2, ADH1B, SLC2A2, TMT1A, ST6GAL1, C8A, BAAT, NNT, TMEM192, MTARC2, IQGAP2, SHMT1, SCP2, CYP2C9, GLYAT, NADK2, MMUT, SOX5, CUX2, GLYATL1, ACADL, SLC27A2,
ENPEP, SLC25A13, SLC22A1, ALDH6A1, CYP2C8, PPARA, XYLB, HAO2, GPHN, KMO, CYP2J2, CYP4A22, APOF, PNPO, CTSO, FAM47E, PAIP2B, C9, CFAP57, IYD, GGCX, ALDOB, PANK1, EPB41L4B, PDE3B,
SAR1B, MTHFD1, HSD17B6, VWA8, SARDH, PER3, GFRA1, ABCG8, CD302, PIK3C2G, CGNL1, AASS, SLC46A3, C1S, ST3GAL6, CHN2, CFH, SFXN2, WDR72, HMGCS2, WWP1, ACBD5, ABCA5, ABCB11, ADH1C,
AFM, AOX1, LARP1B, C1R, PON1, NR1H4, SLC6A1, CIDEB, LIPG, ASPA, RNF152, TTPA, PGM1, SETD7, MMAA, SUCLG2, ZNF385B, AZGP1, OGDHL, KNG1, UPB1, SALL1, CYP4F2, HSD17B13, TUBE1,
PRRG4, SEC14L2, ZKSCAN1, SORBS1, ACSM5, SLC28A1, PRG4, CBR4, LDLRAD4, FAM8A1, IVD, SLC47A1, CLMN, HOMER2, SLC31A1, ATOSA, MTMR10, APBA1, GBA3, CFHR4, N4BP2L1, SPRYD4, SERPINC1, CREBL2, AKR1D1,
AGXT2, KLF12, AC005336.4, GCKR, KIAA1671, TTPAL, DNAJC16, GPLD1, HSDL2, CP, CFHR3, NDUFS1, ARG1, CYP2C18, CAT, MAOB, ACOX2, AZGP1P2, MYO16, FYB2, PRKAG2, DMRTA1, SORD, CLPX, CDO1,
PPP1R3B, GRAMD1C, MTND4P20, ITIH1, ITPR2, NR3C2, BHMT, PHLPP1, FOLH1, CTD-2299I21.1, ECHDC2, CFHR5, MYORG, CCDC125, ATP11C, PLG, SLC35A3, TDO2, SLC27A5, ZMAT1, CDH23, GBP7, NR1I2, RDH16, NAPEPLD,
ITIH4, RUNDC3B, RANBP3L, INHBC, GPAM, CYP3A5, DPYD, LRRC3, XPNPEP3, ANO1, HOGA1, EPHX2, PSD3, CPB2, MAN1C1, LARP4, BCKDHB, AZGP1P1, AGMO, F8, SERPING1, RORA, MTARC1, F13B, SLC10A1,
PID1, SULT2A1, MIA3, SLC17A2, MTTP, TFR2, PON3, USH2A, SERPINA11, TSHZ1, HLF, FGD4, C3P1, GLS2, UGP2, ADHFE1, SLCO1B1, ALDH9A1, GPD1, ABCC6, CPS1, HSD11B1, UTS2B, ACOT12, AUTS2
